# negative regulation of MyD88-dependent toll-like receptor signaling pathway (GO:0034125)

Organism: Mus musculus
Source: miEAA, GO Annotations indirect mature

microRNAs (37):
mmu-miR-105, mmu-miR-1194, mmu-miR-129-1-3p, mmu-miR-129-2-3p, mmu-miR-150-5p, mmu-miR-1896, mmu-miR-24-3p, mmu-miR-291a-3p, mmu-miR-291a-5p, mmu-miR-291b-5p, mmu-miR-294-3p, mmu-miR-295-3p, mmu-miR-302a-3p, mmu-miR-302b-3p, mmu-miR-302d-3p, mmu-miR-3064-5p, mmu-miR-3067-5p, mmu-miR-3085-3p, mmu-miR-3087-3p, mmu-miR-30a-5p, mmu-miR-30b-5p, mmu-miR-30c-5p, mmu-miR-30d-5p, mmu-miR-30e-5p, mmu-miR-3106-5p,
mmu-miR-3110-5p, mmu-miR-3470b, mmu-miR-3471, mmu-miR-384-5p, mmu-miR-5101, mmu-miR-5125, mmu-miR-5127, mmu-miR-546, mmu-miR-582-3p, mmu-miR-653-5p, mmu-miR-692, mmu-miR-713
